Organism: Homo sapiens
Source: miEAA, miRPathDB GO Biological process mature

microRNAs (7):
hsa-miR-125a-5p hsa-miR-18a-3p hsa-miR-30a-5p hsa-miR-3177-3p hsa-miR-331-3p hsa-miR-518c-3p hsa-miR-615-3p

microRNA set: NAD metabolic process
